HP_ABNORMALITY_OF_THE_PROXIMAL_TIBIAL_EPIPHYSIS
Homo sapiens, MSigDB 2026.2.Hs, Human Phenotype Ontology

Abnormality of the proximal tibial epiphysis. Any abnormality of the proximal epiphysis of the tibia. [https://orcid.org/0000-0002-0736-9199]

Exact source: HP:0010591

Members (5):
COL11A1, DLK1, MEG3, MIR140, RTL1
